# exopolyphosphatase activity

Organism: Sus scrofa
Source: Gene Ontology annotations
Aspect: molecular function
Evidence codes: IBA biological aspect of ancestor

Catalysis of the reaction: polyphosphate(n) + H2O = polyphosphate(n-1) + phosphate.

Genes annotated directly (1):
- PRUNE1 (prune exopolyphosphatase 1): enables, IBA

Identifier: GO:0004309
Parent terms: is a pyrophosphatase activity
